# Aplasia of the distal phalanx of the 5th toe

Organism: Homo sapiens
Source: Human Phenotype Ontology gene annotations

Genes with this phenotype in their diseases (1):
- KCNN3 (potassium calcium-activated channel subfamily N member 3): Zimmermann-Laband syndrome 3 (OMIM:618658, 1/3)

Identifier: HP:0100380
Synonyms: Absent outermost bone of the little toe; Absent outermost bone of the pinkie toe; Absent outermost bone of the pinky toe
Parent terms: is a Aplasia of the distal phalanges of the toes; is a Aplasia of the phalanges of the 5th toe; is a Aplasia/Hypoplasia of the distal phalanx of the 5th toe
